GO term: protein deubiquitination
Species: Candida dubliniensis CD36
Database: Gene Ontology annotations
Description: The removal of one or more ubiquitin groups from a protein.
Identifier: GO:0016579
Synonyms: deubiquitination; protein deubiquitinylation; protein deubiquitylation
Parent terms: is a protein modification by small protein removal
Child terms with annotated genes: protein K11-linked deubiquitination (2); protein K63-linked deubiquitination (1); protein K48-linked deubiquitination (1)
Aspect: biological process
Evidence codes: IEA electronic annotation

Genes annotated directly: acts upstream of or within, IEA (8):
- CD36_01900 (putative ubiquitin-specific protease)
- UBP13 (ubiquitin-specific protease)
- CD36_73520 (putative ubiquitin carboxyl hydrolase)
- YUH2 (Yuh2p)
- CD36_16820 (ubiquitin-specific protease)
- CD36_24180 (ubiquitin-specific protease)
- DOT4 (ubiquitin-specific protease)
- DOA4 (ubiquitin-specific protease)

Further genes annotated to more specific terms (1):
CD36_24100
